Top 500 down genes for SARS-CoV-2 infection Day 2 in ferret right caudal lung from GSE160824
Homo sapiens, Enrichr library COVID-19 Related Gene Sets 2021

Study: GSE160824
Set type: gene sets from coronavirus studies: infection signatures, host interactors and screen hits
Resource: https://maayanlab.cloud/covid19/

Genes (455):
AAK1, ABCA12, ABCB1, ABI2, ABI3BP, ACACB, ACVR2B, ADAMTS6, ADGRF2P, ADGRL4, ADNP, AHNAK, AKAP11, AKT3, ANGPTL2, ANKRD26, ANKRD50, ANO3, ANTXR1, AOC3, APLNR, APOA1, AREG, ARHGAP20, ARHGAP29,
ARHGAP32, ARHGAP42, ARHGAP5, ARID4A, ARID4B, ARID5B, ASAP2, ASPA, ATE1, ATF7IP, ATL2, ATM, ATOSA, ATP2B4, ATP7A, ATRN, ATRX, ATXN1L, BACH2, BAZ2B, BCAS3, BDH2, BICC1, BICD1, BMPER,
BMPR2, BNC2, BPTF, BRAF, BTBD7, BTG2, C1QTNF7, CACHD1, CACNA1E, CACNA2D1, CALCRL, CAMSAP2, CARF, CASP8AP2, CBLB, CCND2, CCNT1, CCSER2, CDC14B, CDC42BPA, CDC73, CDH6, CDK6, CDKL5, CDON,
CEP85L, CHN1, CIRSR, CLIC4, CLK4, CLOCK, CNOT4, COBLL1, COL4A4, COXFA4L2, CP, CPD, CPEB2, CPEB3, CPSF6, CREB3L2, CREBRF, CRIM1, CROT, CTNND1, CTTNBP2NL, CYYR1, DAAM1, DACH1, DCHS2,
DENND5B, DGKH, DGKI, DHX40, DHX57, DPH6, DPP6, DPY19L3, DPYSL2, DSC3, DSP, DST, DUSP19, DZIP3, EDEM3, EFNA5, EGR1, EIF4EBP2, EIF5A2, ELK3, ENPEP, EPG5, EPHA5, ERCC6L2, ETS1,
ETV1, EVI5, EXOC2, FAM124B, FAM135A, FAM13C, FAM168A, FAM8A1, FAT1, FAT4, FBXO8, FCHO2, FGD6, FIP1L1, FLRT2, FLT1, FNDC1, FOS, FOXO1, FRS2, FRY, FRYL, GAB1, GABRA2, GAPVD1,
GDA, GFRA1, GNAQ, GPC4, GPC6, GPHN, GPM6B, GPR21, GPR63, GSK3B, GTF2A1, GUCY1A2, GXYLT1, HCFC2, HECW2, HELZ, HGF, HHIP, HIPK1, HIPK3, HMBOX1, HMCN1, HOOK3, HOXA4, IGIP,
IL17RD, INSC, INSIG2, ITGA1, ITGA2, ITGA6, ITGB8, JAZF1, JMY, KAT6A, KBTBD3, KCNT2, KDM3B, KDM5B, KDSR, KIF13B, KLF11, KLF12, KLF3, KLF7, KLHL14, KLHL15, KLHL24, KMT2E, KRT24,
LAMC1, LANCL1, LATS1, LEF1, LEPR, LEPROTL1, LGR4, LHFPL2, LNPEP, LPP, LRCH2, LRIF1, LRIG2, LRP6, MACF1, MAML2, MAP2, MAPK1IP1L, MAST4, MBD5, MBOAT2, MCC, MDM4, MED13, MED14,
MEIS2, MIB1, MMP16, MOB1B, MPDZ, MYO6, MYO9A, NADK2, NAP1L3, NBEA, NBEAL1, NCOA2, NDNF, NEBL, NEDD4, NELL2, NF1, NFAT5, NFIA, NFIB, NHLRC2, NIPBL, NOVA1, NOVA2, NPAT,
NPNT, NPR2, NR1D2, NR2F2, NR3C1, NR3C2, NRP1, NTNG1, NUCKS1, OPCML, OPHN1, PAFAH1B1, PALLD, PAN3, PCDH17, PCDH18, PCDH9, PCM1, PCYT1B, PDE4B, PDE4D, PDE5A, PDGFD, PDLIM5, PDS5B,
PEAK1, PEG3, PGAP1, PHC3, PHIP, PIAS2, PIK3C2A, PJA2, PKN2, PLCB1, PLCXD3, PLD1, PLD5, PLXDC2, PODXL, PPIG, PPIL4, PPM1E, PPP1R12A, PPP1R3C, PPP1R9A, PPP2R2A, PRG4, PRICKLE2, PRKG1,
PROX1, PSD3, PTBP2, PTCH1, PTGER3, PTGS2, PTPRB, PTPRD, PTPRG, PTPRK, PURG, PYGO1, QSER1, RAB11FIP2, RALGAPA1, RAPGEF2, RAPH1, RASA1, RASGRP3, RASSF9, RB1, RBM12, RBMS3, RFX7, RIMKLB,
RIOK3, RNF152, RNF38, RORA, ROS1, RPRD2, RXFP3, SAV1, SCAF8, SCAI, SCAMP1, SCN5A, SEC24B, SEMA3D, SEMA3E, SEMA6D, SENP7, SERINC5, SESTD1, SETD7, SGCB, SGIP1, SGTB, SH3RF1, SKAP2,
SLAIN2, SLC16A2, SLC26A7, SLC30A1, SLC4A4, SLC7A2, SLC8A1, SLIT2, SMAD4, SMAD5, SMARCA1, SMC1A, SMNDC1, SOX6, SP1, SP4, SPAG9, SPATA6, SPECC1L, SPOPL, SPRY1, SRGAP1, SSBP2, ST8SIA2, STIM2,
STON1, STXBP4, SULT1E1, SV2C, SVEP1, TAOK1, TBC1D32, TCAF1, TCP11L2, TEX14, TFDP2, TFPI, TGFBR3, THAP9, THBD, TIAL1, TIGD1, TIMP2, TIMP3, TJP1, TMEM106B, TMEM200A, TMEM26, TMOD2, TMX4,
TNFRSF19, TP53INP2, TRA2A, TRIB2, TRIM33, TRIP11, TRPC1, TSC22D2, TSPAN7, TWSG1, UBE2B, UBN2, UBR5, UBXN7, UGGT2, UGT8, USP13, USP37, USP46, USP54, UTRN, VCL, VGLL3, WASF3, WASL,
WDR44, WIPF2, WNT2, WWP1, XRN1, YLPM1, ZBED5, ZBED6, ZBTB10, ZBTB20, ZBTB37, ZBTB44, ZC2HC1A, ZC3H11A, ZC3H6, ZCCHC4, ZDHHC17, ZEB1, ZFHX4, ZKSCAN1, ZMYM6, ZNF248, ZNF280D, ZNF292, ZNF326,
ZNF449, ZNF461, ZNF462, ZNF652, ZNF800
